CALU1_LUNG
Homo sapiens, Harmonizome dataset CCLE Cell Line Proteomics

Lung Squamous Cell Carcinoma cell line (Cancer Cell Line Encyclopedia)

Link: https://depmap.org/portal/cell_line/CALU1_LUNG
Set type: cell line
Association: gene-cell line associations by differential expression of genes across cell lines
Measurement: protein expression by mass spectrometry

Genes (326):
MED9, PIK3AP1, MRPS18C, PREX1, KIF1B, FKBP11, IRF2BP2, SS18L2, ULBP3, THEMIS2, TMEM209, MLF2, HBS1L, PTGES, ZCCHC9, NEK1, ALG12, BAZ1A, FAM111B, DPEP1, TMEM160, MID1IP1, PSME4, ALDH1A2, SPIN2B,
DEAF1, SIPA1L2, PHF20, TNFRSF1A, TRIM33, SPTLC2, FGFR1, BTRC, MED23, TUB, OASL, WWP2, CLPTM1L, MIA2, BCL11A, TAX1BP1, SH3BP5, CXXC1, SUDS3, DDX49, SEPTIN11, ARF3, UBE2E1, DCAF5, LOXL3,
EEIG2, RPL29, PARD3, HSPG2, KDF1, FAM162A, CALM2, TRMU, MLYCD, LARP1B, NOS3, SCD, RALY, EPS15L1, NOTCH2, LUC7L2, AIMP1, OSBP2, PTCD2, HNRNPA1, B4GALT1, ZW10, POLR2F, CRTC1, SYNE2,
TXNIP, RUNX1, RPUSD3, MARK1, DDIT3, AIF1, KMT2B, GLO1, SF3B3, ERICH5, PSAP, SMG5, TCHP, EIF5A2, NFXL1, MAGEA8, SEPTIN7, EIF4G1, B3GALT6, KIN, BAG6, PPFIA2, MYL9, BCL11B, RCOR3,
COQ8B, DDB2, TRIP10, FADS1, SH3KBP1, BRMS1, BCL2, DYRK1A, SPIN4, CCDC51, AP5S1, UTP3, HSPB8, NEDD8-MDP1, RPS6KA1, GFM1, CHKB, PLCB1, GAS7, ZCCHC24, SBNO1, NIBAN2, AQP3, KIF14, PIP4P1,
VIPAS39, APAF1, MAP4K2, DDR1, PTRH1, SLC39A7, NCOR2, TRPC4, ERICH1, TRIP12, PLEK, POLR1F, NDUFA6, ACOX3, BCHE, TMX2, ABHD10, COA1, TM9SF1, BST1, SCD5, GTPBP1, CACTIN, PPIE, INPP5A,
RIOK1, ISCA2, GATB, NPLOC4, NOM1, MRE11, ARMCX1, SLC38A2, INTS9, MKI67, USP36, MIA3, STAU1, ADD2, CHRAC1, GIPC1, OTUD3, LRP2, MAPDA, JUP, AIFM2, DDX12P, EIF2S3, MRPL44, PSMD13,
SIPA1L1, MED13, NOSIP, EPM2AIP1, MRPS7, IFT57, SPPL2B, LAMTOR2, LRWD1, PRORP, ARL2BP, LRRC47, FAM193B, PHF14, SMC4, ZNF385A, MRPL53, SNX6, TXNL4B, SLC12A7, SEC14L1, STAG1, WWOX, NT5DC3, PELO,
CDK5RAP1, SLC7A11, CDK19, SUCLG2, GORASP2, MBOAT1, KANSL3, TP53RK, NUP107, KRT14, NUDT14, MPZL2, EIF2B4, C5orf15, SLC37A2, DDX5, ALOX5, TPD52L1, TTYH3, PRDX6, EPHA5, FZD6, UNC45A, KLC2, OPHN1,
ARHGAP32, DNAJC12, COA4, HLA-A, PIAS4, RTL8A, XPO7, PI4KB, HSD11B2, UBE3A, HNRNPA0, TMEM184C, FOXRED1, ATP11B, SIN3B, RPA1, ZNF532, INTS7, MRPS23, FKBP10, FADS3, CHFR, SH3GLB2, TFG, NUBPL,
UBE2K, CRELD1, IPO11, MICU1, MYDGF, POM121, COL18A1, TFAP4, SPCS3, STK39, APOL1, RASSF1, SMARCE1, CRACD, ARMC8, XYLT2, KLF13, ILF3, OPA3, CKAP2L, SND1, SV2A, PURB, ASCC3, SEZ6L2,
RPL27, PRDX5, ZRANB2, MCAT, SUZ12, DPYD, SIPA1L3, EXOC4, S100B, RAB24, LAPTM4B, ZDHHC18, CCPG1, EIF5B, FILIP1, RNF168, TSPAN10, SP2, ASF1A, FBLN1, DDX52, ADCY9, MANBAL, LYPLA1, DPP7,
LEMD3, ARL6, MCCC2, USF1, TSPAN14, ZBTB43, HSBP1, RAE1, DXO, PAM, PECAM1, COL6A2, RPP14, SLC15A4, PDK3, HLA-DPA1, LIG4, DDX54, NUDT9, RDH10, SYNCRIP, PGPEP1, FYRD1, DDX3Y, NSD3,
DENND3
